Organism: Homo sapiens
Source: ChEA3 tissue library, muscle
Content: genes co-expressed with the factor in samples of this tissue

Co-expressed genes (300):
RP11-753E22.2, ATP6V0C, FABP5P13, DEFB110, RP13-577H12.3, ACBD4, EPN1, LL22NC03-23C6.12, RP11-468N14.12, RP11-468N14.4, RP11-157B13.13, RP11-157B13.3, AC009161.1, RP11-485B17.5, RPL7AP13, RP11-405P11.1, CTD-2151L9.2, IGKV3-34, RP11-552J9.14, IGHV3-54, TRBV12-1, UQCC3, RP11-654C22.1, OR8I1P, CTD-2267G17.2,
AC008746.9, RP11-598F17.2, KRTAP3-4P, AC005176.3, RP1-197J16.2, MRPL4, MTND3P8, RP3-433G13.1, RP3-437C15.2, RP1-202I21.3, RFX1, OR5BN2P, RP5-1114G22.1, RP3-491M17.1, RP11-651H2.1, DEFB114, DNAJC19P3, DNAJC30, IGHVIII-67-2, LA16C-60G3.5, RP1-269O5.3, IGKV3OR2-5, IGHV8-51-1, IGHVIII-2-1, RPS29P25,
BTG4P1, REX1BD, TRAV9-1, RP1-91N13.1, GADD45GIP1, UBALD1, IGHVIV-44-1, LL22NC03-48A11.14, FGFR1OP2P1, TAAR7P, DEFA7P, RP3-380C13.2, AC092628.3, DEFB113, RPL18AP17, RP11-429G17.2, OR1M4P, AC083939.1, KRTAP25-1, RP11-463M14.1, SNRPFP3, ZNF444, ARAFP3, RP11-736K12.1, LL22NC03-84E4.8,
RP11-536C10.17, GU182338.2, SSX14P, WI2-2221J1.1, RP11-510N19.2, RP11-373D7.1, IGKV2-4, CTD-2345H1.1, OR8I4P, HLA-DQB3, RP11-536C10.9, RP13-34L8.8, RP11-774G5.1, RP11-168J5.2, RP11-170L3.6, SEPTIN14P24, KSR1P1, KRTAP9-3, IGHV3-25, HSPBP1, CT47A10, CT47A2, CT47A3, CT47A4, CT47A5,
CT47A8, CT47A9, GU182352.6, IGKV2D-38, RP11-790L1.3, TSPY23P, USP9YP8, MTND4LP21, NTHL1, IGHVIII-25-1, IGKV2-36, IGHVIII-47-1, IGHVII-26-2, RP11-760D2.9, IGHVII-62-1, RBMY2KP, IGLV10-67, RP11-24P24.1, TRBV7-1, IGKV2-19, RP11-417P24.1, UBDP1, GPM6BP1, GPM6BP2, KB-1582A10.2,
RP1-85D24.4, TSPY18P, TSPY19P, GU182360.3, IGHVII-53-1, RP4-655C5.7, RP11-467N20.6, AC010141.1, IGHVII-49-1, RP11-548K12.13, CYP4F36P, MTND2P3, PNPLA4P1, RP11-108F14.1, RP5-1014O16.10, RP11-373F14.1, IGHVII-15-1, IGHVIII-67-3, GU182339.12, GU182347.12, AB019438.66, AC005042.1, AC006499.9, AC008622.1, AC008641.1,
AC010154.2, AC011380.1, AC012363.1, AC016734.1, AC018902.1, AC022210.1, AC026449.1, AC055866.1, AC063956.1, AC063956.2, AC069499.1, AC073130.2, AC087651.1, AC098784.1, AC104581.1, AC105009.1, AC126407.1, AL049872.1, AL135842.1, AL138751.1, AL158839.1, AL162426.1, AL356135.1, AP000350.8, AP001888.1,
CDY19P, CH17-184J24.2, CH17-223I5.7, CR759815.1, CR847794.1, CTD-3216D2.4, DNAJC19P2, GU182339.6, GU182343.5, GU182351.11, GU182354.3, GU182354.5, GU182358.3, IGHD1-1, IGHD1-14, IGHD1-20, IGHD1-26, IGHD1-7, IGHD1OR15-1A, IGHD1OR15-1B, IGHD2-21, IGHD3-16, IGHD4-11, IGHD4-17, IGHD4-23,
IGHD4-4, IGHD4OR15-4A, IGHD4OR15-4B, IGHD5-12, IGHD5-18, IGHD5-24, IGHD5-5, IGHD5OR15-5A, IGHD5OR15-5B, IGHD6-13, IGHD6-19, IGHD6-25, IGHD6-6, IGHD7-27, IGHJ1P, IGHV1OR16-2, IGHVII-40-1, IGHVIII-22-2, IGLV3-30, KRT18P53, KRTAP9-10P, LL22NC03-23C6.15, MTCYBP6, MTND4LP25, NMTRS-TGA3-1,
OFD1P13Y, REXO1L9P, RP1-66C13.2, RP11-1437A8.7, RP11-145M9.2, RP11-147B8.3, RP11-157B13.10, RP11-17E15.1, RP11-23E10.7, RP11-324E6.8, RP11-366N18.5, RP11-42I10.3, RP11-435I10.6, RP11-441G8.1, RP11-467N20.8, RP11-468N14.3, RP11-468N14.8, RP11-536P16.3, RP11-564H18.1, RP11-630H24.3, RP11-932O9.3, RP5-1174J21.1, RP6-166C19.18, RP6-166C19.23, RPL41P1,
SPDYE13, ELOCP10, ELOCP34, ELOCP35, TEX28P1, TEX28P2, TRBD1, TRDD1, TRDD2, TRDD3, TRIM60P10Y, TRIM60P8Y, TRIM60P9Y, TSPY16P, TSPY21P, USP9YP16, USP9YP23, USP9YP24, VN1R105P, WI2-1043J20.1, XXBAC-BCX105G6.11, YWHAEP2, ZNF736P12Y, ZYXP1, MTND1P1,
CH17-184J24.3, CH17-184J24.4, CH17-220P3.1, CH17-220P3.2, CH17-220P3.3, RP11-275N1.3, TRAPPC2P7, DLGAP5P1, GU182351.6, MTCO1P56, TUBB1P2, IGKV2D-19, IGKV3-25, TP53TG3GP, RP11-473E1.1, RPS29P28, RP11-275O4.4, BRK1P2, RP5-1021I20.7, IGHVII-22-1, RP6-166C19.16, FAM197Y1P, MTND6P1, RBMY1KP, RP11-110F24.1

Transcription factor: ZNF414 (zinc finger protein 414)
